Drug Eruptions
Homo sapiens, Enrichr library DisGeNET

Set type: genes associated with a disease
Resource: https://www.disgenet.org

Genes (25):
- IL4 (interleukin 4)
- HLA-A (major histocompatibility complex, class I, A)
- MPO (myeloperoxidase)
- MIR18A (microRNA 18a)
- KNG1 (kininogen 1)
- ALOX5 (arachidonate 5-lipoxygenase)
- IFNA13 (interferon alpha 13)
- CYP1A1 (cytochrome P450 family 1 subfamily A member 1)
- TAC1 (tachykinin precursor 1)
- HLA-DPB1 (major histocompatibility complex, class II, DP beta 1)
- GSTM1 (glutathione S-transferase mu 1)
- FCER1A (Fc epsilon receptor Ia)
- C4B (complement C4B (Chido/Rodgers blood group))
- GSTT1 (glutathione S-transferase theta 1)
- IFNA1 (interferon alpha 1)
- APOA1 (apolipoprotein A1)
- TTR (transthyretin)
- APOC2 (apolipoprotein C2)
- CYP2E1 (cytochrome P450 family 2 subfamily E member 1)
- IFNG (interferon gamma)
- IL18 (interleukin 18)
- MTHFR (methylenetetrahydrofolate reductase)
- HLA-B (major histocompatibility complex, class I, B)
- APOC3 (apolipoprotein C3)
- HLA-DQB1 (major histocompatibility complex, class II, DQ beta 1)
